Organism: Homo sapiens
Source: miEAA, miRPathDB GO Cellular component mature

microRNAs (2):
hsa-miR-155-5p, hsa-miR-4709-3p

microRNA set: Ada2/Gcn5/Ada3 transcription activator complex
